Zea mays: curated Gene Ontology annotations (part 1 of 4)
Source: UniProt-GOA
Evidence codes: EXP inferred from experiment; IC inferred by curator; IDA direct assay; IEP expression pattern; IGI genetic interaction; IMP mutant phenotype; IPI physical interaction; ISS sequence or structural similarity; NAS non-traceable author statement; ND no data; RCA reviewed computational analysis; TAS traceable author statement

(-)-E-beta-caryophyllene synthase activity (molecular function, GO:0080016)
- TPS8 (Alpha-copaene synthase): enables, EXP PMID:21607717
- TPS23 ((E)-beta-caryophyllene synthase): enables, ISS; enables, EXP PMID:18296628
- TPS10 ((E)-beta-farnesene synthase): enables, EXP PMID:16418295

(3R)-(E)-nerolidol synthase activity (molecular function, GO:0102145)
- TPS1 (Acyclic sesquiterpene synthase): enables, IDA PMID:12481088; enables, EXP PMID:26620527

(4S)-limonene synthase activity (molecular function, GO:0050552)
- TPS26 (Alpha-terpineol synthase, chloroplastic): enables, EXP PMID:18218975
- TPS11 ((S)-beta-macrocarpene synthase): enables, EXP PMID:18524777
- TPS6 ((S)-beta-macrocarpene synthase): enables, EXP PMID:18524777

(E,E)-geranyllinalool synthase activity (molecular function, GO:0080013)
- TPS2 (Terpene synthase 2, chloroplastic): enables, IDA PMID:27662898

1,4-alpha-glucan branching enzyme activity (molecular function, GO:0003844)
- SBE1 (1,4-alpha-glucan-branching enzyme 2, chloroplastic/amyloplastic): enables, ISS

15-cis-phytoene synthase activity (molecular function, GO:0046905)
- PSY1 (Phytoene synthase 1, chloroplastic): enables, EXP PMID:15247400
- PSY3 (Phytoene synthase 3, chloroplastic): enables, IDA PMID:18162592
- PSY2 (Phytoene synthase 2, chloroplastic): enables, IDA PMID:15247400

2 iron, 2 sulfur cluster binding (molecular function, GO:0051537)
- FDX1 (Ferredoxin-1, chloroplastic): enables, IDA PMID:16668395
- P49727 (Cytochrome b-c1 complex subunit Rieske, mitochondrial): enables, RCA PMID:1961737
- FDX3 (Ferredoxin-3, chloroplastic): enables, IDA PMID:16668395

2'-hydroxyisoflavone reductase activity (molecular function, GO:0047526)
- IRL (Isoflavone reductase homolog IRL): NOT enables, IDA PMID:8597660

2,4-dihydroxy-7-methoxy-2H-1,4-benzoxazin-3(4H)-one 2-D-glucosyltransferase activity (molecular function, GO:0047254)
- BX9 (DIMBOA UDP-glucosyltransferase BX9): enables, IDA PMID:11851909
- Bx8 (DIMBOA UDP-glucosyltransferase BX8): enables, IDA PMID:11851909

2-oxoglutarate-dependent dioxygenase activity (molecular function, GO:0016706)
- BX6 (DIBOA-glucoside dioxygenase BX6): enables, IDA PMID:12620350

3''-deamino-3''-oxonicotianamine reductase activity (molecular function, GO:0033707)
- DMAS1 (Deoxymugineic acid synthase 1): enables, IDA PMID:16926158

3-aminopropanal dehydrogenase (NAD+) activity (molecular function, GO:0102244)
- AMADH2 (Aminoaldehyde dehydrogenase 2): enables, EXP PMID:23408433
- AMADH1B (Aminoaldehyde dehydrogenase 1b): enables, EXP PMID:23408433
- AMADH1A (Aminoaldehyde dehydrogenase 1a): enables, EXP PMID:23408433

3-deoxy-manno-octulosonate cytidylyltransferase activity (molecular function, GO:0008690)
- KDSB (3-deoxy-manno-octulosonate cytidylyltransferase): enables, EXP PMID:10829033

4 iron, 4 sulfur cluster binding (molecular function, GO:0051539)
- FTRC (Ferredoxin-thioredoxin reductase catalytic chain, chloroplastic): enables, ISS

4,8,12-trimethyltrideca-1,3,7,11-tetraene synthase activity (molecular function, GO:0097007)
- CYP92C5 (Dimethylnonatriene synthase): enables, EXP PMID:27662898
- CYP92C6 (Trimethyltridecatetraene synthase): enables, EXP PMID:27662898

4-trimethylammoniobutyraldehyde dehydrogenase (NAD+) activity (molecular function, GO:0047105)
- AMADH2: enables, IDA PMID:23408433
- AMADH1B: enables, IDA PMID:23408433
- AMADH1A: enables, IDA PMID:23408433; enables, EXP PMID:21740525

AMP kinase activity (molecular function, GO:0004017)
- ADK1 (Adenylate kinase, chloroplastic): enables, EXP PMID:16664952

ATP binding (molecular function, GO:0005524)
- O82423 (Protein-serine/threonine kinase): enables, IDA PMID:9756901
- ITPK1 (Inositol-tetrakisphosphate 1-kinase 1): enables, IC PMID:12586875
- O82424 (Protein-serine/threonine kinase): enables, IDA PMID:9756901

ATP hydrolysis activity (molecular function, GO:0016887)
- ACT1 (Actin-1): enables, ISS

ATP:ADP antiporter activity (molecular function, GO:0005471)
- ANT2 (ADP/ATP translocase 2, mitochondrial): enables, ISS
- ANT1 (ADP/ATP translocase 1, mitochondrial): enables, ISS

ATPase binding (molecular function, GO:0051117)
- CPN60I (Chaperonin CPN60-1, mitochondrial): enables, IPI with UniProtKB:P05494 PMID:1973526

D-amino-acid oxidase activity (molecular function, GO:0003884)
- DAO (D-amino-acid oxidase): enables, IDA PMID:19267668

D-aspartate oxidase activity (molecular function, GO:0008445)
- DAO: enables, IDA PMID:19267668

DIBOA-glucoside oxygenase activity (molecular function, GO:0102717)
- BX6: enables, EXP PMID:18192444

DIMBOA glucoside beta-D-glucosidase activity (molecular function, GO:0102726)
- GLU1 (4-hydroxy-7-methoxy-3-oxo-3,4-dihydro-2H-1,4-benzoxazin-2-yl glucoside beta-D-glucosidase 1, chloroplastic): enables, EXP PMID:10099619
- GLU2 (4-hydroxy-7-methoxy-3-oxo-3,4-dihydro-2H-1,4-benzoxazin-2-yl glucoside beta-D-glucosidase 2, chloroplastic): enables, EXP PMID:10099619

DMNT synthase activity (molecular function, GO:0102171)
- CYP92C5: enables, EXP PMID:27662898

DNA binding (molecular function, GO:0003677)
- WHY1 (Single-stranded DNA-binding protein WHY1, chloroplastic): enables, IDA PMID:18676978
- GRF2 (14-3-3-like protein GF14-12): enables, IDA PMID:7846163
- SIR (Sulfite reductase [ferredoxin], chloroplastic): enables, IDA PMID:17371503; enables, ISS
- MNB1A (Dof zinc finger protein MNB1A): enables, IMP PMID:7567449
- GRF1 (14-3-3-like protein GF14-6): enables, IDA PMID:7846163
- Q9ZR86 (protein-disulfide reductase): enables, TAS PMID:9808743

DNA-binding transcription factor activity (molecular function, GO:0003700)
- MYB69 (MYB transcription factor 69): enables, IDA PMID:35640133
- MNB1A: enables, TAS PMID:7567449
- EREB46 (Ethylene-responsive transcription factor WIN1): enables, IDA PMID:35696901
- MYB42 (Myb transcription factor 42): enables, IDA PMID:16941210
- MYB31 (MYB31 transcription factor31): enables, IDA PMID:16941210

FAD binding (molecular function, GO:0071949)
- P49102 (Nitrate reductase [NADH] 3): enables, ISS
- NNR1 (Nitrate reductase [NADH] 1): enables, IDA PMID:7812715
- NAR (Nitrate reductase [NAD(P)H]): enables, ISS
- PDS1 (15-cis-phytoene desaturase, chloroplastic/chromoplastic): enables, ISS
- AO1 (Indole-3-acetaldehyde oxidase): enables, IDA PMID:12226218
- AO2 (Indole-3-acetaldehyde oxidase): enables, ISS

GTP binding (molecular function, GO:0005525)
- Q9FUZ6 (Elongation factor Tu): enables, RCA PMID:11080589

GTPase activity (molecular function, GO:0003924)
- TUBA1 (Tubulin alpha-1 chain): enables, ISS
- TUBA3 (Tubulin alpha-3 chain): enables, ISS
- TUBA4 (Tubulin alpha-4 chain): enables, ISS
- TUBA6 (Tubulin alpha-6 chain): enables, ISS
- TUBA5 (Tubulin alpha-5 chain): enables, ISS
- TUBA2 (Tubulin alpha-2 chain): enables, ISS

L-alanine:glyoxylate transaminase activity (molecular function, GO:0008453)
- P84187 (Serine--glyoxylate aminotransferase): enables, EXP PMID:15940352

L-malate dehydrogenase (NAD+) activity (molecular function, GO:0030060)
- Q08062 (Malate dehydrogenase, cytoplasmic): enables, EXP PMID:23313174

L-serine:glyoxylate transaminase activity (molecular function, GO:0050281)
- P84187: enables, EXP PMID:15940352

NAD+ binding (molecular function, GO:0070403)
- AKHSDH1 (Bifunctional aspartokinase/homoserine dehydrogenase 1, chloroplastic): enables, ISS
- GAPC2 (Glyceraldehyde-3-phosphate dehydrogenase 2, cytosolic): enables, TAS PMID:9037163
- gpc4 (glyceraldehyde-3-phosphate dehydrogenase (phosphorylating)): enables, TAS PMID:9037163
- GAPC1 (Glyceraldehyde-3-phosphate dehydrogenase 1, cytosolic): enables, TAS PMID:9037163
- GAPC3 (Glyceraldehyde-3-phosphate dehydrogenase 3, cytosolic): enables, TAS PMID:9037163
- AKHSDH2 (Bifunctional aspartokinase/homoserine dehydrogenase 2, chloroplastic): enables, ISS

NAD+ poly-ADP-ribosyltransferase activity (molecular function, GO:0003950)
- PARP2 (Poly [ADP-ribose] polymerase 2): enables, ISS
- PARP1 (Poly [ADP-ribose] polymerase 1): enables, ISS

NAD+-protein-aspartate ADP-ribosyltransferase activity (molecular function, GO:0140806)
- PARP2: enables, ISS
- PARP1: enables, ISS

NAD+-protein-glutamate ADP-ribosyltransferase activity (molecular function, GO:0140807)
- PARP2: enables, ISS
- PARP1: enables, ISS

NADH dehydrogenase activity (molecular function, GO:0003954)
- Q41736 (ferredoxin--NADP(+) reductase): NOT enables, IDA PMID:10889253
- L-FNRI (Ferredoxin--NADP reductase, chloroplastic): NOT enables, IDA PMID:10889253

NADPH binding (molecular function, GO:0070402)
- Q41736: enables, IDA PMID:11724563
- IRL: enables, IDA PMID:8597660

NADPH dehydrogenase activity (molecular function, GO:0003959)
- Q41736: enables, IDA PMID:11724563; enables, IDA PMID:10889253
- L-FNRI: enables, IDA PMID:10889253

O-methyltransferase activity (molecular function, GO:0008171)
- COMT (Caffeic acid 3-O-methyltransferase): enables, IDA

R-linalool synthase activity (molecular function, GO:0034008)
- TPS1: enables, IDA PMID:12481088

RNA 7-methylguanosine cap binding (molecular function, GO:0000340)
- O81482 (Eukaryotic translation initiation factor isoform 4E-2): enables, RCA PMID:10417723
- eIF4E1 (Eukaryotic translation initiation factor 4E-1): enables, RCA PMID:10417723

RNA binding (molecular function, GO:0003723)
- WTF1 (Protein WHAT'S THIS FACTOR 1, chloroplastic): enables, IDA PMID:19251672
- KN-1 (Homeotic protein knotted-1): enables, IDA PMID:17965274
- C0PAV8 (eIF-4F 25 kDa subunit): enables, ISS
- LOC100192117 (Bet v I/Major latex protein domain-containing protein): enables, IC PMID:18944208
- WHY1: enables, IDA PMID:18676978
- eIF4E1: enables, ISS

RNA nuclease activity (molecular function, GO:0004540)
- LOC100192117: enables, IDA PMID:18944208; enables, IDA PMID:19682768
- PR10.1 (Bet v I/Major latex protein domain-containing protein): enables, IDA PMID:19682768
- LOC103634525 (Bet v I/Major latex protein domain-containing protein): enables, IDA PMID:19682768

S-(hydroxymethyl)glutathione dehydrogenase (NAD+) activity (molecular function, GO:0106322)
- FDH (Alcohol dehydrogenase class-3): enables, ISS

S-(hydroxymethyl)glutathione dehydrogenase (NADP+) activity (molecular function, GO:0106321)
- FDH: enables, ISS

S-adenosylmethionine-dependent methyltransferase activity (molecular function, GO:0008757)
- COMT: enables, IDA

S-linalool synthase activity (molecular function, GO:0034007)
- TPS11: enables, EXP PMID:18524777
- TPS2: enables, IDA PMID:27662898
- TPS6: enables, EXP PMID:18524777

UDP-arabinopyranose mutase activity (molecular function, GO:0052691)
- UPTG (Probable UDP-arabinopyranose mutase 1): enables, ISS

UDP-glucosyltransferase activity (molecular function, GO:0035251)
- UGT708A6 (UDP-glycosyltransferase 708A6): enables, IDA PMID:24045947

actin monomer binding (molecular function, GO:0003785)
- PRO4 (Profilin-4): enables, IDA PMID:9634586
- PRO2 (Profilin-2): enables, IDA PMID:9581573
- PRO3 (Profilin-3): enables, IDA PMID:9581573
- PRO1 (Profilin-1): enables, IDA PMID:9634586
- PRO5 (Profilin-5): enables, IMP PMID:11485551

alcohol dehydrogenase (NAD+) activity (molecular function, GO:0004022)
- FDH: enables, ISS
- ADH2 (Alcohol dehydrogenase 2): enables, ISS
- ADH1 (Alcohol dehydrogenase 1): enables, ISS
- LOC542363 (Alcohol dehydrogenase 1): enables, TAS PMID:9037163

alcohol dehydrogenase (NADP+) activity (molecular function, GO:0008106)
- Hm1 (NADPH HC-toxin reductase 1): enables, IDA PMID:16668492
- Hm2 (NADPH HC-toxin reductase 2): enables, ISS

aldehyde dehydrogenase (NAD+) activity (molecular function, GO:0004029)
- rf2 (Aldehyde dehydrogenase domain-containing protein): enables, IDA PMID:11340182

aldehyde-lyase activity (molecular function, GO:0016832)
- LOX6 (Lipoxygenase): enables, IDA PMID:17922288

alpha-copaene synthase activity (molecular function, GO:0102877)
- TPS8: enables, EXP PMID:21607717
- TPS10: enables, EXP PMID:16418295

alpha-zingiberene synthase activity (molecular function, GO:0102884)
- TPS10: enables, EXP PMID:16418295; enables, EXP PMID:19646721

aminobutyraldehyde dehydrogenase (NAD+) activity (molecular function, GO:0019145)
- AMADH2: enables, IDA PMID:23408433
- AMADH1B: enables, IDA PMID:23408433
- AMADH1A: enables, IDA PMID:23408433

aspartate kinase activity (molecular function, GO:0004072)
- AKHSDH1: enables, ISS
- AKHSDH2: enables, ISS

auxin binding (molecular function, GO:0010011)
- ABP4 (Auxin-binding protein 4): enables, ISS
- ABP5 (Auxin-binding protein 5): enables, ISS
- ABP1 (Auxin-binding protein 1): enables, IDA PMID:12065401

beta-glucosidase activity (molecular function, GO:0008422)
- GLU1: enables, IDA PMID:10099619
- GLU2: enables, EXP PMID:10099619

beta-sesquiphellandrene synthase activity (molecular function, GO:0102887)
- TPS10: enables, EXP PMID:19646721; enables, EXP PMID:16418295

betaine-aldehyde dehydrogenase (NAD+) activity (molecular function, GO:0008802)
- AMADH1B: enables, IDA PMID:23408433
- AMADH1A: enables, IDA PMID:23408433; enables, EXP PMID:21740525

caffeate O-methyltransferase activity (molecular function, GO:0047763)
- COMT: enables, ISS

calcium ion binding (molecular function, GO:0005509)
- Q7SIC9 (Transketolase, chloroplastic): enables, TAS PMID:12913150
- GRF2: enables, RCA PMID:7846163
- CNX (Calnexin): enables, TAS PMID:8522179
- CRH (Calreticulin): enables, TAS PMID:8522179
- GRF1: enables, RCA PMID:7846163

catalase activity (molecular function, GO:0004096)
- CAT1 (Catalase isozyme 1): enables, IDA PMID:17314079; enables, IDA PMID:17555277; enables, IDA PMID:11903976
- CAT2 (Catalase isozyme 2): enables, IDA PMID:17314079; enables, IDA PMID:17555277; enables, IDA PMID:11903976
- CAT3 (Catalase isozyme 3): enables, IDA PMID:17314079; enables, IDA PMID:17555277; enables, IDA PMID:11903976

catechol O-methyltransferase activity (molecular function, GO:0016206)
- SBP1 (Herbicide safener binding protein): NOT enables, TAS PMID:9501141

cellulose 1,4-beta-cellobiosidase activity (molecular function, GO:0016162)
- GLU1: enables, IDA PMID:10099619

chorismate mutase activity (molecular function, GO:0004106)
- CM2 (Chorismate mutase 2, cytosolic): enables, IDA PMID:21976020

cinnamyl-alcohol dehydrogenase activity (molecular function, GO:0045551)
- CAD (Probable cinnamyl alcohol dehydrogenase): enables, IMP PMID:9675900

cis-zeatin O-beta-D-glucosyltransferase activity (molecular function, GO:0050502)
- CISZOG1 (Cis-zeatin O-glucosyltransferase 1): enables, IDA PMID:11331778; enables, TAS PMID:15064375
- CISZOG2 (Cis-zeatin O-glucosyltransferase 2): enables, IDA PMID:12644686; enables, TAS PMID:15064375

cobalt ion binding (molecular function, GO:0050897)
- Q7SIC9: enables, TAS PMID:12913150

coenzyme A transmembrane transporter activity (molecular function, GO:0015228)
- COAC2 (Mitochondrial carrier protein CoAc2): enables, IGI with UniProtKB:P38702 PMID:23590975
- COAC1 (Mitochondrial carrier protein CoAc1): enables, IGI with UniProtKB:P38702 PMID:23590975

coniferyl-alcohol dehydrogenase activity (molecular function, GO:0050268)
- CAD: enables, EXP PMID:9675900

cyclosporin A binding (molecular function, GO:0016018)
- Q10724 (Peptidyl-prolyl cis-trans isomerase, microsomal): enables, IDA PMID:8645184
- CYP (Peptidyl-prolyl cis-trans isomerase): enables, IMP PMID:8645184

cysteine-type peptidase activity (molecular function, GO:0008234)
- DEK1 (Calpain-type cysteine protease DEK1): enables, IMP PMID:12824178

cytochrome-c oxidase activity (molecular function, GO:0004129)
- COX2 (Cytochrome c oxidase subunit 2): enables, ISS
- COX1 (Cytochrome c oxidase subunit 1): enables, ISS
- COX3 (Cytochrome c oxidase subunit 3): enables, ISS

cytokinin dehydrogenase activity (molecular function, GO:0019139)
- CKX1 (Cytokinin dehydrogenase 1): enables, EXP PMID:11154345

dihydropyrimidine dehydrogenase (NADP+) activity (molecular function, GO:0017113)
- PYRR (Riboflavin biosynthesis protein PYRR, chloroplastic): enables, IDA PMID:23150645

double-stranded DNA binding (molecular function, GO:0003690)
- SIR: enables, IDA PMID:11997391

double-stranded RNA binding (molecular function, GO:0003725)
- RNC1 (Ribonuclease III domain-containing protein RNC1, chloroplastic): enables, IDA PMID:17693527

double-stranded telomeric DNA binding (molecular function, GO:0003691)
- SMH5 (Single myb histone 5): enables, ISS
- SMH3 (Single myb histone 3): enables, ISS
- SMH6 (Single myb histone 6): enables, ISS
- SMH2 (Single myb histone 2): enables, ISS
- SMH4 (Single myb histone 4): enables, ISS
- SMH1 (Single myb histone 1): enables, IDA PMID:14576282

electron transfer activity (molecular function, GO:0009055)
- Q41736: enables, IDA PMID:11724563
- FTRC: enables, ISS
- FDX1: enables, IDA PMID:11724563
- L-FNRI: enables, IDA PMID:11724563
- FDX3: enables, IDA PMID:11724563

endo-alpha-bergamotene synthase activity (molecular function, GO:0102060)
- TPS5A (Sesquithujene synthase A): enables, EXP PMID:15075399; enables, EXP PMID:25940560

endochitinase activity (molecular function, GO:0008843)
- CHIA (Endochitinase A): enables, IDA PMID:1551872; enables, IDA PMID:1740436; enables, IDA PMID:28328103
- CHIB (Endochitinase B): enables, ISS

ent-copalyl diphosphate synthase activity (molecular function, GO:0009905)
- AN1 (Ent-copalyl diphosphate synthase AN1, chloroplastic): enables, EXP PMID:16307364
- CPPS2 (Ent-copalyl diphosphate synthase 2, chloroplastic): enables, EXP PMID:29475898; enables, EXP PMID:16307364

ent-kaurene synthase activity (molecular function, GO:0009899)
- TPS1: enables, IDA PMID:26620527

enzyme inhibitor activity (molecular function, GO:0004857)
- KWL1 (Kiwellin-1): enables, IDA (has input UniProtKB:A0A0D1DWQ2) PMID:30651637

eukaryotic initiation factor 4G binding (molecular function, GO:0031370)
- O81482: enables, RCA PMID:10417723
- eIF4E1: enables, RCA PMID:10417723

ferredoxin-thioredoxin reductase activity (molecular function, GO:0103012)
- FTRC: enables, ISS

flavanone 7-O-beta-glucosyltransferase activity (molecular function, GO:0047243)
- UGT708A6: enables, IDA PMID:24045947

flavin adenine dinucleotide binding (molecular function, GO:0050660)
- MPAO1 (Polyamine oxidase 1): enables, IDA PMID:16331971

fructokinase activity (molecular function, GO:0008865)
- Q8L5G8 (Phosphotransferase): enables, IDA PMID:11432937
- FRK2 (Fructokinase-2): enables, IDA PMID:11432937

fructose-bisphosphate aldolase activity (molecular function, GO:0004332)
- P08440 (Fructose-bisphosphate aldolase, cytoplasmic isozyme): enables, IDA PMID:1664617

fucosidase activity (molecular function, GO:0015928)
- GLU1: enables, IDA PMID:10099619

galactosidase activity (molecular function, GO:0015925)
- GLU1: enables, IDA PMID:10099619

gamma-curcumene synthase activity (molecular function, GO:0102064)
- TPS4 (Inactive 7-epi-sesquithujene synthase): enables, EXP PMID:15075399; enables, EXP PMID:25940560
- TPS5A: enables, EXP PMID:15075399; enables, EXP PMID:25940560

gamma-guanidinobutyraldehyde dehydrogenase (NAD+) activity (molecular function, GO:0047107)
- AMADH2: enables, IDA PMID:23408433
- AMADH1B: enables, IDA PMID:23408433
- AMADH1A: enables, IDA PMID:23408433

gamma-terpinene synthase activity (molecular function, GO:0102903)
- TPS26: enables, EXP PMID:18218975

glucokinase activity (molecular function, GO:0004340)
- Q8L5G8: enables, IDA PMID:11432937
- FRK2: NOT enables, IDA PMID:11432937

glucose-6-phosphate dehydrogenase activity (molecular function, GO:0004345)
- P80619 (Glucose-6-phosphate 1-dehydrogenase, cytoplasmic isoform): enables, ISS

glutamate-cysteine ligase activity (molecular function, GO:0004357)
- gsh1 (Glutamate--cysteine ligase): enables, IDA

glutathione binding (molecular function, GO:0043295)
- GST4 (Glutathione S-transferase 4): enables, IDA PMID:8278534

glutathione peroxidase activity (molecular function, GO:0004602)
- LOC100273297 (Glutathione peroxidase): enables, IDA

glutathione synthase activity (molecular function, GO:0004363)
- gs (Glutathione synthetase): enables, IDA

glutathione transferase activity (molecular function, GO:0004364)
- GST1 (Glutathione S-transferase 1): enables, IDA PMID:9417926
- GST4: enables, IDA PMID:8278534
- gst3a (glutathione transferase): enables, IDA PMID:9417936
- gst7 (glutathione transferase): enables, IDA PMID:10527424
- GST3 (Glutathione S-transferase 3): enables, EXP PMID:3277162; enables, IDA PMID:3532034
- gst3b (glutathione transferase): enables, IDA PMID:10527424
- GST5 (Glutathione S-transferase): enables, IDA PMID:10527424
- gst6 (Glutathione S-transferase): enables, IDA PMID:10527424

glutathione-disulfide reductase (NADPH) activity (molecular function, GO:0004362)
- gor1 (glutathione-disulfide reductase): enables, IDA

glyceraldehyde-3-phosphate dehydrogenase (NAD+) (phosphorylating) activity (molecular function, GO:0004365)
- GAPC2: enables, TAS PMID:9037163
- gpc4: enables, TAS PMID:9037163
- GAPC1: enables, TAS PMID:9037163
- GAPC3: enables, TAS PMID:9037163

glycine oxidase activity (molecular function, GO:0043799)
- DAO: enables, EXP PMID:19267668

histidine phosphotransfer kinase activity (molecular function, GO:0009927)
- ZmHP2 (Histidine-containing phosphotransfer protein): enables, IDA PMID:12856940; enables, IDA PMID:10608665
- ZmHP1 (Histidine-containing phosphotransfer protein): enables, IDA PMID:12856940

homoserine dehydrogenase activity (molecular function, GO:0004412)
- AKHSDH1: enables, ISS
- AKHSDH2: enables, ISS

hormone binding (molecular function, GO:0042562)
- ZmHK3a (histidine kinase): enables, IDA PMID:15064375
- ZmHK1 (histidine kinase): enables, IDA PMID:15064375
- ZmHK2 (histidine kinase): enables, IDA PMID:15064375

hydrolase activity, hydrolyzing N-glycosyl compounds (molecular function, GO:0016799)
- PYRR: enables, IDA PMID:25431972

hydroxyethylthiazole kinase activity (molecular function, GO:0004417)
- THIM (Hydroxyethylthiazole kinase): enables, IDA PMID:23816351

identical protein binding (molecular function, GO:0042802)
- BRK1 (Protein BRICK1): enables, IDA PMID:18560548
- ZEAMMB73_Zm00001d046060 (CMP-sialic acid transporter 1): enables, IPI with UniProtKB:B4FZ94 PMID:31133698
- PPR10 (Pentatricopeptide repeat-containing protein 10, chloroplastic): enables, IPI with UniProtKB:B8Y6I0 PMID:24162847
- B4FX20 (CBS domain-containing protein): enables, IPI with UniProtKB:B4FX20 PMID:19450586

indole-3-acetaldehyde oxidase activity (molecular function, GO:0050302)
- AO1: enables, IDA PMID:12226218
- AO2: enables, ISS

inositol 3-kinase activity (molecular function, GO:0019140)
- MIK (Inositol 3-kinase): enables, IDA PMID:15918884

inositol hexakisphosphate 5-kinase activity (molecular function, GO:0000832)
- ITPK1: enables, EXP PMID:35635723

inositol hexakisphosphate binding (molecular function, GO:0000822)
- B4FJG6 (F-box domain-containing protein): enables, ISS
- B6UHV2 (Transport inhibitor response 1 protein): enables, ISS
- B4FYV0 (Transport inhibitor response 1 protein): enables, ISS

inositol-1,3,4,5-tetrakisphosphate 3-phosphatase activity (molecular function, GO:0051717)
- ITPK1: enables, TAS PMID:12586875

inositol-1,3,4,5-tetrakisphosphate 6-kinase activity (molecular function, GO:0000825)
- ITPK1: enables, IDA PMID:12586875

inositol-1,3,4-trisphosphate 5-kinase activity (molecular function, GO:0052726)
- ITPK1: enables, IDA PMID:12586875

inositol-1,3,4-trisphosphate 6-kinase activity (molecular function, GO:0052725)
- ITPK1: enables, IDA PMID:12586875

inositol-3,4,5,6-tetrakisphosphate 1-kinase activity (molecular function, GO:0047325)
- ITPK1: enables, IDA PMID:12586875; enables, EXP PMID:35635723

inositol-3-phosphate synthase activity (molecular function, GO:0004512)
- Q9FPK7 (Inositol-3-phosphate synthase): enables, ISS

iron ion binding (molecular function, GO:0005506)
- LOX11 (Lipoxygenase): enables, RCA PMID:17005920
- LOX10 (Lipoxygenase): enables, RCA PMID:17005920

isoamylase activity (molecular function, GO:0019156)
- SU1 (Isoamylase SU1, chloroplastic): enables, IDA PMID:9625695

isomerase activity (molecular function, GO:0016853)
- AN1: enables, IMP PMID:16307364
- CPPS2: enables, IMP PMID:16307364

lactoylglutathione lyase activity (molecular function, GO:0004462)
- GlxI (Lactoylglutathione lyase): enables, IDA PMID:18943070

linoleate 13S-lipoxygenase activity (molecular function, GO:0016165)
- Q9AXG8 (linoleate 9S-lipoxygenase): enables, TAS PMID:17922288
- LOX (Lipoxygenase): enables, TAS PMID:17922288
- LOX6: NOT enables, IDA PMID:17922288
- LOX10: enables, IDA PMID:17005920; enables, TAS PMID:17922288

lipid binding (molecular function, GO:0008289)
- DHN1 (Dehydrin DHN1): enables, EXP PMID:12529538

lyase activity (molecular function, GO:0016829)
- KSL4 (Dolabradiene synthase KSL4, chloroplastic): enables, IDA PMID:29475898

mRNA binding (molecular function, GO:0003729)
- CRP1 (Pentatricopeptide repeat-containing protein CRP1, chloroplastic): enables, IDA PMID:23735295
- ATP4 (Pentatricopeptide repeat-containing protein ATP4, chloroplastic): enables, IDA PMID:22708543
